Organism: Homo sapiens
Source: DIANA-TarBase v9 (part 1 of 4)

Targets supported by CLASH (3):
AHCYL1, RPL12, TSEN15

Targets supported by CLASH, Chimeric fragments, HITS-CLIP, Microarrays, PAR-CLIP, pSILAC, qCLASH (1):
ERO1A

Targets supported by CLASH, Chimeric fragments, HITS-CLIP, PAR-CLIP (2):
- ZFHX4 (zinc finger homeobox 4)
- CLINT1 (clathrin interactor 1)

Targets supported by CLASH, Chimeric fragments, HITS-CLIP, PAR-CLIP, TRAP, qCLASH (1):
MYC

Targets supported by CLASH, Chimeric fragments, HITS-CLIP, PAR-CLIP, qCLASH (2):
- MT-ATP6 (mitochondrially encoded ATP synthase 6)
- MT-CO1 (mitochondrially encoded cytochrome c oxidase I)

Targets supported by CLASH, Chimeric fragments, Microarrays, PAR-CLIP, qCLASH (1):
- TRAPPC1 (trafficking protein particle complex subunit 1)

Targets supported by CLASH, HITS-CLIP (7):
FTO SUMO2 BMP7 BNIP3L WDCP NOMO3 SLC35F1

Targets supported by CLASH, HITS-CLIP, Microarrays (1):
SUPT16H

Targets supported by CLASH, HITS-CLIP, Microarrays, PAR-CLIP (5):
HNRNPL, TIAM1, MTUS1, PTGES2, SOX13

Targets supported by CLASH, HITS-CLIP, Microarrays, PAR-CLIP, qCLASH (1):
YWHAE

Targets supported by CLASH, HITS-CLIP, PAR-CLIP (35):
- ACTB (actin beta)
- ADRM1 (ADRM1 26S proteasome ubiquitin receptor)
- AGO1 (argonaute RISC component 1)
- BRPF3 (bromodomain and PHD finger containing 3)
- CBX6 (chromobox 6)
- CCDC71 (coiled-coil domain containing 71)
- CCNB1 (cyclin B1)
- CKAP2 (cytoskeleton associated protein 2)
- CNOT1 (CCR4-NOT transcription complex subunit 1)
- CUL2 (cullin 2)
- DDX18 (DEAD-box helicase 18)
- DELE1 (DAP3 binding cell death enhancer 1)
- ELK4 (ETS transcription factor ELK4)
- EXOC5 (exocyst complex component 5)
- HMGB1 (high mobility group box 1)
- HMGCS1 (3-hydroxy-3-methylglutaryl-CoA synthase 1)
- IBA57 (iron-sulfur cluster assembly factor IBA57)
- IPO11 (importin 11)
- LRATD2 (LRAT domain containing 2)
- MBD6 (methyl-CpG binding domain protein 6)
- MDM4 (MDM4 regulator of p53)
- MTSS2 (MTSS I-BAR domain containing 2)
- NDUFA10 (NADH:ubiquinone oxidoreductase subunit A10)
- PPP2R5E (protein phosphatase 2 regulatory subunit B'epsilon)
- PTTG1 (PTTG1 regulator of sister chromatid separation, securin)
- SC5D (sterol-C5-desaturase)
- SRCAP (Snf2 related CREBBP activator protein)
- TCF12 (transcription factor 12)
- TERF2IP (TERF2 interacting protein)
- TSPAN3 (tetraspanin 3)
- TUT4 (terminal uridylyl transferase 4)
- TXNL4A (thioredoxin like 4A)
- ZER1 (zyg-11 related cell cycle regulator)
- ZNF148 (zinc finger protein 148)
- ZNF317 (zinc finger protein 317)

Targets supported by CLASH, HITS-CLIP, PAR-CLIP, pSILAC (3):
PUM1, SMARCA4, BAZ1B

Targets supported by CLASH, HITS-CLIP, PAR-CLIP, pSILAC, qCLASH (1):
SLC25A13

Targets supported by CLASH, HITS-CLIP, PAR-CLIP, qCLASH (16):
C5orf15, CTR9, EEF2, GAPDH, IPO7, IRF2BP2, MT-ATP8, MT-ND1, MT-ND2, MT-ND4, MT-ND4L, MT-ND5, PABPC1, SMG1, TNPO1, TUBA1B

Targets supported by CLASH, HITS-CLIP, qCLASH (1):
RPL18A

Targets supported by CLASH, Microarrays, PAR-CLIP (2):
CYSTM1 ANTXR1

Targets supported by CLASH, Microarrays, PAR-CLIP, qCLASH (1):
- NME4 (NME/NM23 nucleoside diphosphate kinase 4)

Targets supported by CLASH, PAR-CLIP (1):
NAA20

Targets supported by CLASH, PAR-CLIP, qCLASH (2):
- MT-CO2 (mitochondrially encoded cytochrome c oxidase II)
- MT-CO3 (mitochondrially encoded cytochrome c oxidase III)

Targets supported by CLASH, qCLASH (2):
RPS2 CACNG8

Targets supported by Chimeric fragments (26):
SMIM12, BUD31, ID2, ZNF566, NDUFB11, GNAI1, DNAJC21, RIOK1, UQCRH, PTOV1, COX7A2L, ANP32B, CTDNEP1, HOXD10, HPRT1, RRS1, TIMM21, RAB5C, C1D, TSN, THAP1, ZNF140, SLC37A3, RPS27, SRP9,
RBM48

Targets supported by Chimeric fragments, HITS-CLIP (34):
- FBXL5 (F-box and leucine rich repeat protein 5)
- TRIR (telomerase RNA component interacting RNase)
- ZNF641 (zinc finger protein 641)
- ZNF620 (zinc finger protein 620)
- RAP2A (RAP2A, member of RAS oncogene family)
- UAP1 (UDP-N-acetylglucosamine pyrophosphorylase 1)
- SLC22A17 (solute carrier family 22 member 17)
- ENTREP2 (endosomal transmembrane epsin interactor 2)
- MTMR2 (myotubularin related protein 2)
- ZNF799 (zinc finger protein 799)
- CRLF3 (cytokine receptor like factor 3)
- HAND1 (heart and neural crest derivatives expressed 1)
- GORAB (golgin, RAB6 interacting)
- AMOT (angiomotin)
- ZNF638 (zinc finger protein 638)
- UBE2B (ubiquitin conjugating enzyme E2 B)
- LIN54 (lin-54 DREAM MuvB core complex component)
- FAXC (failed axon connections homolog, metaxin like GST domain containing)
- NEFL (neurofilament light chain)
- RUNX1T1 (RUNX1 partner transcriptional co-repressor 1)
- TMEM167B (transmembrane protein 167B)
- MAP3K10 (mitogen-activated protein kinase kinase kinase 10)
- EIF4H (eukaryotic translation initiation factor 4H)
- ASPM (assembly factor for spindle microtubules)
- KLF9 (KLF transcription factor 9)
- NAPG (NSF attachment protein gamma)
- RPS14 (ribosomal protein S14)
- EIF3F (eukaryotic translation initiation factor 3 subunit F)
- MSH2 (mutS homolog 2)
- PLS3 (plastin 3)
- ZNF569 (zinc finger protein 569)
- EGLN1 (egl-9 family hypoxia inducible factor 1)
- MATR3 (matrin 3)
- SLC35B4 (solute carrier family 35 member B4)

Targets supported by Chimeric fragments, HITS-CLIP, Luciferase Reporter Assay, Microarrays, PAR-CLIP, qCLASH (1):
- HMGA2 (high mobility group AT-hook 2)

Targets supported by Chimeric fragments, HITS-CLIP, Luciferase Reporter Assay, PAR-CLIP (1):
PRDM1

Targets supported by Chimeric fragments, HITS-CLIP, Luciferase Reporter Assay, PAR-CLIP, qCLASH (1):
IGF1R

Targets supported by Chimeric fragments, HITS-CLIP, Microarrays (1):
RNF8

Targets supported by Chimeric fragments, HITS-CLIP, Microarrays, PAR-CLIP (19):
- ACLY (ATP citrate lyase)
- AKIRIN1 (akirin 1)
- AP1M1 (adaptor related protein complex 1 subunit mu 1)
- ARID1A (AT-rich interaction domain 1A)
- CDK2 (cyclin dependent kinase 2)
- CFL2 (cofilin 2)
- DHX34 (DExH-box helicase 34)
- DPM2 (dolichyl-phosphate mannosyltransferase subunit 2, regulatory)
- FEM1C (fem-1 homolog C)
- GPRC5A (G protein-coupled receptor class C group 5 member A)
- KCNJ2 (potassium inwardly rectifying channel subfamily J member 2)
- RNF26 (ring finger protein 26)
- RRAGA (Ras related GTP binding A)
- SLC29A1 (solute carrier family 29 member 1 (Augustine blood group))
- SRF (serum response factor)
- TLCD3A (TLC domain containing 3A)
- UBAP1 (ubiquitin associated protein 1)
- UBAP2 (ubiquitin associated protein 2)
- UBE2T (ubiquitin conjugating enzyme E2 T)

Targets supported by Chimeric fragments, HITS-CLIP, Microarrays, PAR-CLIP, pSILAC (2):
- SPRYD4 (SPRY domain containing 4)
- SH3GLB1 (SH3 domain containing GRB2 like, endophilin B1)

Targets supported by Chimeric fragments, HITS-CLIP, Microarrays, PAR-CLIP, pSILAC, qCLASH (4):
BAZ1A CRKL RHOB SMARCD1

Targets supported by Chimeric fragments, HITS-CLIP, Microarrays, PAR-CLIP, qCLASH (9):
CLPTM1 DDX17 GATA6 GNG5 KDM5C KMT2D LAMC1 NEMP1 PSMD8

Targets supported by Chimeric fragments, HITS-CLIP, Microarrays, qCLASH (2):
MARCKSL1, EPHA4

Targets supported by Chimeric fragments, HITS-CLIP, PAR-CLIP (252):
GOLT1B, NAA30, EIF1AX, LRRC41, SERPINB9, DENND6A, PIAS1, STARD7, PSMD11, RSAD1, VANGL1, ZNF567, ASPNAT, TTL, NMT1, CNIH1, ACVR1B, REL, KIF18B, ODC1, EEF2K, C5orf24, GPR63, NELFCD, ZFX,
ZNF274, SDE2, CERS2, HNRNPH2, NAP1L4, COX14, DNA2, TMOD2, MASTL, FASTKD5, ZNF639, TMEM243, CAND1, TBPL1, MAPKAP1, MRPS16, NKRF, PCBP2, NFE2L3, PHAF1, FZD8, RABEP1, ASXL2, UBE2W, PLAG1,
NDUFB4, STK24, SETD5, UBE3B, SCML1, MSMO1, USP36, CDT1, RGS16, S100PBP, FBL, MORC3, SMAD1, PIM1, UBE2O, TP53INP2, ISCU, PHF6, LIMS1, GTF3A, POLR2B, SRSF1, GMNN, TMEM38A, KBTBD8,
NID1, YTHDF3, HIC2, AP3M1, PEG10, SUDS3, CDCA4, PTTG1IP, ZNF146, TCEAL8, LRRC8B, ULK1, SON, PRPF38B, RIOX1, ELL, ANKLE2, SKI, PPP2CA, RFX7, SHOC2, BRF2, STC2, LYSMD3, ZDHHC21,
KARS1, ZNF644, CHML, MCM7, SSRP1, KMT5B, NDC1, PPP2R5C, MLLT10, ARL5A, SLC5A3, CPSF7, GOSR1, LGALS3BP, MTNAP1, ZNF703, CEP97, DDX24, SAMD4B, FAM220A, UTP25, CSNK1E, PROSER1, SOCS7, TAOK1,
TICAM1, FBXW11, PPP6R3, MAPK6, ZNF507, LCOR, RNPS1, BPNT2, NUP58, SLMAP, HNRNPF, TIMM23, VTA1, ATP6V1C1, TASOR2, NCOA2, MIER3, ZDHHC9, QRICH1, CBX2, ARL8B, CHD6, NR6A1, ZMYND11, APPBP2,
ZNF629, LMNB1, KLHL15, SOAT1, TUB, HOMER1, DIS3L, EIF3D, SPEN, SOCS4, MSL2, ARL5B, CKB, FOXC1, PAFAH1B1, SUOX, ZNF691, B4GALT6, MRI1, TAF5L, RFX1, HMMR, SSX2IP, GPR180, TMEM267,
ELMOD2, WNT5A, MTF2, FKBP4, NRF1, SLC71A1, SENP6, BCL2L13, ZDHHC7, KLHL42, TSR1, CTDSPL, SALL1, SRSF8, SURF4, SMG8, CNOT11, ZNF281, USP24, FBXO45, TICRR, ATXN1, MEAF6, GNB2, LRIG2,
ARID3B, RPL8, CRY2, MAP3K9, CBX5, MED13L, MAP3K21, PMAIP1, HSDL1, TOB1, CLN6, NOTCH2, NUP62, POGZ, ANKHD1-EIF4EBP3, OXR1, BEND4, ZNF256, ZNF142, POMK, STAU1, ZC3HAV1, ZNF460, MARCKS, EXOSC10,
ZNF697, NAP1L1, PXK, HERPUD2, C5orf22, TMBIM1, MRPL22, GNA12, RAB21, TXNDC11, DICER1, PAG1, FUS, NCOA7, CHD7, STX16, ACSL4, MRPL58, RNF149, SACK1G, USP42, LRRC58, TMEM43, MYO9A, ARL4C,
ZNF8, HSP90AA1

Targets supported by Chimeric fragments, HITS-CLIP, PAR-CLIP, pSILAC (20):
- FNDC3A (fibronectin type III domain containing 3A)
- PGRMC1 (progesterone receptor membrane component 1)
- PTGR3 (prostaglandin reductase 3)
- CTPS1 (CTP synthase 1)
- AKAP8 (A-kinase anchoring protein 8)
- SLC38A2 (solute carrier family 38 member 2)
- AURKB (aurora kinase B)
- SCAF4 (SR-related CTD associated factor 4)
- FLAD1 (flavin adenine dinucleotide synthetase 1)
- RBM12B (RNA binding motif protein 12B)
- MMS22L (MMS22 like, DNA repair protein)
- PGM3 (phosphoglucomutase 3)
- GALNT2 (polypeptide N-acetylgalactosaminyltransferase 2)
- TMEM33 (transmembrane protein 33)
- RNMT (RNA guanine-7 methyltransferase)
- RAP2C (RAP2C, member of RAS oncogene family)
- RDH10 (retinol dehydrogenase 10)
- NME6 (NME/NM23 nucleoside diphosphate kinase 6)
- GRPEL2 (GrpE like 2, mitochondrial)
- ARCN1 (archain 1 coat protein complex I subunit delta)

Targets supported by Chimeric fragments, HITS-CLIP, PAR-CLIP, pSILAC, qCLASH (12):
ANP32E, ATP2A2, DHX33, DPF2, EIF4G2, FOXK1, IGF2BP1, LDLR, NAA50, OXA1L, PDE12, SMARCC1

Targets supported by Chimeric fragments, HITS-CLIP, PAR-CLIP, qCLASH (71):
YIPF3, DNM2, IPO9, DMWD, HNRNPA2B1, FOXK2, PRPF8, CLTC, SMG5, PURA, PNRC1, ABT1, RNASEH2B, ZBTB39, SMC1A, YOD1, ZNF264, PHC3, USPL1, LMBR1L, RIMOC1, PCNP, NCAPD2, NFIC, BTG2,
ASXL1, CHERP, SPINT1, KBTBD6, KPNA5, PRKAA2, ACTN4, RBSN, MDM2, ARL6IP1, HIPK2, PIGM, PSMB3, LRIG3, MKRN1, SESN2, AKAP10, KLF10, CBX4, ZFP36, SOX4, DYRK2, SETD1A, TMEM209, ZNF292,
PDIA3, PPP1R12A, SF1, NUCKS1, NOL4L, E2F5, TSC22D2, ATP6V0E1, GXYLT1, ADNP, SRRM2, ATXN7L3B, ZFP91, NUP153, HECTD1, FXR2, ESPL1, ITPRID2, PFN1, TRRAP, AFDN

Targets supported by Chimeric fragments, HITS-CLIP, qCLASH (4):
FAM171B MIGA1 RPS6KA3 TNPO3

Targets supported by Chimeric fragments, Microarrays (2):
- CENPA (centromere protein A)
- OTUD3 (OTU deubiquitinase 3)

Targets supported by Chimeric fragments, Microarrays, PAR-CLIP (6):
BCL2, CRK, GPBP1L1, HOXB7, SAT1, TPX2

Targets supported by Chimeric fragments, PAR-CLIP (46):
ATP1B3 BACC1 C10orf88 C18orf32 C1QBP CAV2 CDKN1B CENPQ FOXA1 GNL3 HOXA10 HOXA3 HOXB6 KPNA2 KTI12 LDHB MAL2 MED8 MEX3C NCR3LG1 NDUFV3 ORMDL3 PALB2 PARP1 PCNA
PHACTR2 PHB1 PNPLA8 POLR2A PSMC3IP RAB4A REST RORA RPL30 SERTAD2 SSBP4 TNRC6A TUBA1C TXN ULK3 UROD VKORC1 ZEB1 ZMAT3 ZNF526 ZNF57

Targets supported by Chimeric fragments, PAR-CLIP, qCLASH (2):
- RTL6 (retrotransposon Gag like 6)
- GNAI3 (G protein subunit alpha i3)

Targets supported by Chimeric fragments, pSILAC (2):
DNAJC11 ZC3H11A

Targets supported by HITS-CLIP (2915):
ICA1, SSTR3, ATL1, P2RX6, TMEM45A, ARPIN-AP3S2, STXBP5, NHEJ1, BTBD2, MRM2, C1QL2, GTF2H2C, ARL4A, HTR2C, ENSG00000285635, RAB6A, QTGAL, CCDC68, DOCK7, FZD10, TAC3, PDRG1, ATP7B, SLC4A5, MTREX,
WWTR1, RASAL1, MINDY4, RBFOX3, TSPOAP1, POPDC1, MAPK10, EPM2A, POLGARF, SNED1, CASP5, SHISA9, DCHS2, IFT88, ULK2, ARPC5, SLC35A3, ENSG00000283189, NAA16, VWF, VSTM2L, ADCY10, CPT1B, CIAO3, MC1R,
GZF1, PLA2R1, ENDOD1, CSMD2, PDS5B, TTC21B, ENSG00000283761, ENSG00000254553, CCDC142, GTF2H3, RHBDD3, PAK1, BCAS3, TRIM60, PLEKHA5, TMED7-TICAM2, SEPT5-GP1BB, SRFBP1, FGGY, TRMT11, ENSG00000262560, ATPAF2, GPR139, LCP2, SNRPD2,
MAGOHB, STYXL2, CACNA1S, ENSG00000283321, ZMAT5, STXBP3, ATG7, PKD2L1, RHBDL1, CTXND1, UBL3, UBE2D4, ESR1, CIP2A, FMR1, GALNT1, GARNL3, CLEC2B, FANCL, PDLIM3, CHRNB2, RELN, CHMP2B, MFSD11, ENSG00000125695,
C1QC, GPR85, ENSG00000288640, PCDHGA4, NIPSNAP3A, HSPA14, PDE4DIP, GSAP, ATCAY, TRAPPC8, SPI1, CLEC14A, TMEM240, CNTN2, TPPP3, HMGN4, PLPPR3, C6orf141, PEX14, SLC9A9, SLC20A2, SLC38A6, PCDHB13, GRIK4, SLITRK6,
BDH1, CCL7, USP53, C16orf89, SSC5D, CERK, ZBTB14, FAT2, B4GALT4, NIPSNAP2, TMEM231, ADAMTS12, GJA4, ZC3H6, CRLS1, NID2, SNX16, MAS1, ERBB4, NHP2, GNA15, CDKL5, CLTCL1, CGA, GPR37L1,
THBD, ENSG00000280893, FANCD2, CNTN4, NXPH1, HSPA12A, SWAP70, GRIA3, UBFD1, EFCAB12, DERA, BHLHE22, MNAT1, CLASP2, HECW1, EIF1AY, CKMT1B, PPA2, CXCL12, SYNGR1, RCCD1, SUSD4, SIM1, DUSP26, CSPG5,
SANBR, ECI1, EPHB3, STYX, SLC39A3, PIBF1, FAM204A, CHRM3, TIE1, CCNYL1, CUBN, GALNT17, BRIP1, SRGAP3, COL8A1, NWD2, CPM, SNTG1, NDUFB5, MYOM1, FMNL1, KCNAB3, CACNA1A, CACNA2D3, ATM,
BACE1, GDPD1, PRICKLE2, MAN2C1, SAXO4, ENSG00000267303, NTNG2, TP53BP2, ENSG00000288520, DSC1, RIT2, ENSG00000285218, ENSG00000273154, PCDHA11, CPLANE1, NRROS, HOXB9, CNTN5, ECE2, LPCAT2, SELENOT, CP, CCDC102B, SEMA6D, FADD,
NELFB, DYNC2I1, SCN4B, CGNL1, DYNC1I1, GAMT, CLVS1, TM4SF4, ENSG00000267318, MARK1, NSL1, YPEL5, ERMN, PFAS, ACADSB, ADGRL3, DLGAP3, SLC6A7, EPCAM, ENSG00000277971, TSEN2, IGSF9B, NPTXR, ZNF575, EVL,
PLCD1, JAKMIP2, SMPD3, ZNF699, CACNG3, ARL6IP6, CLSTN2, DOCK9, SNURF, LUZP2, RSPH3, GPR12, ADAM12, KCND3, HDAC11, CA8, SEMA5B, PIGY, IFT70A, G6PC1, SIAH2, RCBTB2, DAAM2, CSF1R, ENSG00000285868,
NLRP1, ANKRD39, MYCN, ENSG00000258064, ATAD2, SMARCAL1, TANK, TTBK2, FIBIN, SYN2, NDUFAF5, PIGK, COL3A1, RAB39B, SEMA3G, ALDOA, IFT56, ARPC1B, PRDM10, PLA2G4C, KIFAP3, DERPC, USP49, HEATR5B, GRIK3,
WIPF3, GLRX2, GTPBP8, BTN3A1, ZNF71, PNMA8C, NLGN4Y, IFT57, CEP112, BBS5, USH1G, ABHD16A, AMER2, ZNF662, ENSG00000286239, ZNF583, LAMA2, GPX1, MAP1A, RBM5, MAP3K8, TM4SF19-DYNLT2B, RPS6KL1, SDHAF4, VSTM5,
UTP3, TRPM6, TRPM3, BABAM1, PROM2, PNISR, ADPRS, GALM, B4GALT7, SPATS2L, MID2, PGR, PTDSS2, LZTFL1, FASTKD2, LRRN2, GLTP, TSTD2, ABHD18, HECA, TAS2R4, FNDC4, ARID4A, TIA1, FBXL17,
MTSS1, PCDHGC4, ENSG00000288550, TRAF5, SLCO4C1, AC079447.1, CABIN1, NEXMIF, PORCN, TPTE, DCHS1, TLCD4-RWDD3, GGT6, PANX1, TRPC1, ENSG00000286098, SHC4, ENSG00000279983, TDP2, EMILIN2, PHACTR1, PPP2R3B, SV2A, RNF141, PHTF1,
VAV3, KCNA4, MALRD1, NTRK3, UGDH, CTSF, CLIP4, SNX14, PTGS1, RNF39, MCPH1, SLC4A4, VSTM2A, AEBP1, LCMT1, ATP2A1, TGDS, ENSG00000267059, APCDD1, IDH2, TRMT2A, MMD2, SIPA1L2, KCNJ3, INHBB,
FSBP, PER3, COLEC12, FRAT2, CXCL2, COL24A1, ENSG00000251357, HCN2, MUC20, CRYZ, SLC1A2, SYT14, FLACC1, PTHLH, ENSG00000288695, ZNF84, CH25H, NEK4, METTL23, DLG2, NPAS3, TMED9, ENSG00000289720, LOXL2, PARL,
GABRR2, UBA7, SCN1A, IFT22, RIPK1, CFAP418, ST6GALNAC3, N4BP2, MYH10, GOLPH3L, VWC2L, PLCL1, TANGO6, ATG4C, RANBP17, GABRA5, ZBTB43, DNAJA4, ENSG00000261732, MYO6, TOGARAM1, PIGG, ENSG00000285000, H2AC6, DLST,
PDHA1, ISCA2, TMEM196, ADAM23, ZNF205, SPRTN, INSM1, RAB11FIP3, ANK3, TAFA1, COL15A1, INSYN1, EIPR1, AQP9, ABCB9, APBA1, TPTEP2-CSNK1E, LPAR1, NDST3, COL6A3, PTPDC1, ST6GALNAC5, GPR22, SNAP91, FGA,
KCNMB4, IGF1, SGCB, DIO3, ENSG00000268083, HHATL, ABCB7, FBXL7, ZNF511-PRAP1, ZSCAN20, ENSG00000285854, OLIG1, CERS1, CARNS1, CARD19, UACA, ACTR1B, GAD1, ZNF844, RBM4, BMAL1, ARHGEF38, ARV1, PRKAR2B, UBR7,
TMC7, WDR25, CAMK1G, GPC4, RPH3AL, RAPGEFL1, CHADL, ELAVL4, PCDH19, CPLX1, ENSG00000272305, ENSG00000260342, SUMO1, ENSG00000262526, SAMHD1, FAM107A, ARSB, SNTB1, ZNF653, PCDHGC5, ADD2, LMOD2, RCAN1, POU3F3, KHDRBS2,
NASP, HDHD3, NCAN, SLC7A4, BMI1, RASIP1, CNBP, THRB, ZNF461, STARD9, DCAF13, LEPROT, PRSS1, TMEM278, ERCC5, PHF13, OPLAH, DOCK11, TBC1D22B, THOP1, ELAPOR2, IGSF10, NPY, IRAK3, GPR173,
HCAR1, TLR3, RNF14, BORCS8-MEF2B, CKMT2, PLEKHM3, LRFN5, ABHD3, STEEP1, TBL1XR1, KCNJ10, HSD17B11, GPR155, BHLHE41, C22orf39, FAM219B, PTPRN2, GPR4, ENSG00000255439, PCDHGA11, HTATSF1, SLC41A3, ABTB3, EPB41L5, ZNF415,
TMEM150C, AIMP2, SEPTIN5, TM6SF2, C8orf82, CKS1B, SPDL1, ZNF597, TAS2R13, CACNA1F, KCNT1, KIAA0408, LRGUK, CACNG2, CEP70, SHC3, ZNF226, RASA4, SLC67A1, RBM17, SDHAF3, NECAB1, POLDIP2, ANKMY1, SINHCAF,
SLC6A14, PIANP, RIOX2, ADGRA1, TIGD6, TLR5, COPB2, MCF2L, GAS2L3, PRSS2, ENSG00000289697, KCNF1, TRIL, APAF1, ERC2, GPRASP2, ENSG00000267168, CACNA1I, LANCL2, PCDHA1, ENSG00000285082, GABRG2, FKBPL, POTEM, BST2,
ZNF440, TCN2, ERV3-1, SLC35D1, COG7, MAL, ITIH3, ENSG00000260007, PLBD1, ENSG00000275163, TMEM220, LOXL3, OPRD1, PKNOX2, DYNLRB1, ANKRD6, DYRK4, TASP1, KIF5A, LMCD1, DYNC1I2, C3orf70, ENSG00000284292, CELF6, GREM1,
ENSG00000214265, SAMM50, EEF1E1-BLOC1S5, ATP2B4, ARID3C, ENSG00000267477, NIT2, PDE8A, PLP1, MYH6, CHRDL1, PCDH11Y, INTU, ENSG00000285953, ZNF711, SLC29A4, PCDHGB3, ENSG00000289695, ITIH5, SYNPO2, ENSG00000285791, PDCD6-AHRR, ZNF696, CYP46A1, ALDOC,
WASHC2A, TENT5C, PLEKHO2, IFITM10, ENSG00000283515, ABCA13, RAB1A, SLTM, ENSG00000273259, POGLUT3, STK26, PLCG2, TNFRSF13C, CSMD3, GOLGA5, ZNF737, TSPAN7, TBC1D31, RWDD3, LRRCC1, MAPK9, ENSG00000267022, B3GAT1, MERTK, HAPLN2,
RFC2, KCNC3, COL4A4, NDUFB1, CES4A, VDAC3, NOMO1, HLF, ZNF527, TFF1, ARRDC2, ATP5MC1, SARS2, PI15, PLEKHG4B, SLC34A2, FKBP1B, PARVG, IL16, FAT3, GRIP2, COBLL1, CHSY3, RPGRIP1L, TADA2A,
ENSG00000290230, CDH10, ETV1, IPCEF1, ZNF251, MRAS, EFNA3, MMRN1, ENSG00000290315, CHST2, IGFBP2, GALNT7, PCDHA2, ABHD6, DNER, C8orf48, CAMK1, SMC5, ENSG00000284946, TPGS1, GRID2, IFT70B, HLCS, ALDH5A1, COX6B1,
ABCG2, ANKRD2, FBXO2, APC2, PPP1R13B, DGCR6, KIF13A, GALNT16, HNMT, MRPL55, RIMBP3C, NKPD1, SPNS2, LAMP5, ENSG00000261611, NDUFA7, XXYLT1, ELOVL4, SCAMP5, XRCC2, RSPO2, PXDC1, AQP4, MMRN2, GTPBP10,
KIF11, LHFPL4, ARHGAP11A-SCG5, CPNE6, ZNF337, FBXO9, MMP16, ASXL3, SCN3B, TMEM91, GABRD, SHISA6, CNTNAP2, SLC2A12, WDHD1, CKMT1A, DLC1, MTURN, CCPG1, AADAT, SERPINB7, SYT6, TRIM37, KATNA1, ENSG00000289653,
TMEM256-PLSCR3, SEC61A2, DCLRE1C, RWDD2B, MECOM, ATP1A2, EPHA5, SRSF5, HAUS1, PDGFRB, RUMY4, FANCB, TIMMDC1, ENSG00000284431, RASGRF1, KLHL2, WRN, LRCH2, DGKE, SORCS3, GPRASP1, OLFML2B, EXOSC4, RETREG1, C11orf87,
YARS1, HPS3, CPED1, KCNAB2, PMP2, HEATR1, BBS1, CLEC11A, GUF1, RPS6KA2, ZNF70, PCDHA9, DTX3L, ZHX1, SCAF8, PTK2B, TMED1, CYP26A1, GRM3, AGO4, SLX1A, CWF19L1, SIX1, AIP, UPF3A,
MOBP, FMN1, CELF4, ABCB8, ZCCHC7, DOK5, EML5, ITGA7, MTHFR, ENSG00000283201, LRRC2, FAM20C, FILIP1L, NBDY, TFCP2L1, DOCK3, DLG3, ENSG00000260914, HYAL3, PCSK2, PGA3, ADCY5, GLIPR1, EHHADH, TRMT5,
DISP3, AREG, ENSG00000291313, LIPT2, SLC44A3, OTX1, CAMLG, PDCD1LG2, CCDC92B, TNR, HSD17B10, RAB40B, EEF1AKMT4-ECE2, SUPT3H, ID3, ATRX, RPUSD2, HARBI1, SDK2, PIGQ, PHYHIPL, LRP11, IFT54, SLC25A43, KIAA0513,
ADSL, FOLR1, C4A, ABCA12, TYW3, EPYC, VWC2, POLR2J3, PCDHA12, TENT4B, ENSG00000255508, NBAS, B3GALNT1, LUM, PIK3CG, BMERB1, AUTS2, TLCD3B, UBE2V2, ENSG00000273167, FIBCD1, PCMT1, FST, SYP, PCDHA3,
FXYD6-FXYD2, MIA2, PREX2, PDIA5, ST8SIA5, FKBP15, KIF7, ETAA1, EIF4G3, ENSG00000266953, ENSG00000260272, IGFBP5, DDX19B, CELA3A, SUPT4H1, NGEF, EIF4E2, ARMC10, LRRC75B, DLGAP2, FGD4, PRMT5, HOMEZ, LRRN3, SLC1A3,
TIGD7, GPR83, ITGA1, ATPSCKMT, RUFY1, CDH5, SRXN1, ECT2, RMI1, RNF152, CTC1, OPRM1, EPB41L3, ATP8A1, GOPC, TBX5, SH3TC2, RFXANK, ENSG00000284952, RASA3, ATF4, ADAMTS19, KATNB1, TMEM237, IFT80,
RMND5B, ENSG00000258830, DHRS7, RPE, PABPC3, GFRA2, MYT1L, ANO3, NIPAL2, CD99L2, ENSG00000285708, EPHA10, ECHS1, KATNBL1, TEDC1, ENSG00000282034, SVEP1, TMEM129, RNLS, PDE1A, WSB1, ALDH6A1, MTFMT, SNCAIP, N4BP2L1,
SEMA3B, CFAP36, CELF3, ENSG00000285245, C1QA, HNRNPUL2-BSCL2, ALPK1, NAA35, BTBD6, ITGB5, SHROOM2, ENSG00000285991, BCLAF3, HECTD2, PPP2R5A, ZFP37, RGS4, RTBDN, UBLCP1, CNKSR2, LRRC59, TDRKH, PRMT9, ERG28, FGF13,
SMC6, BCAS1, RAB2B, SLC16A12, PCDHA8, SPRY2, SLIT2, CDH23, CYRIA, NIBAN1, FAM221A, SYT16, GABRA4, KDR, NPTN, PLTP, ANP32D, CDH20, CASKIN1, SLC6A4, STAG1, ADARB1, XIRP1, PGM2, LRRC4B,
UBE2E2, TTLL7, TUBB2A, DNAAF11, ENSG00000258529, ZC2HC1A, RPS5, NCAM1, AP1AR, SMIM7, ICA1L, MBTD1, RASGEF1C, TNXB, MRS2, TUBGCP5, XKRX, SLC1A7, ENSG00000196826, RPRM, C1QL3, TAPT1, ZNF385B, FILIP1, TYSND1,
OVCA2, LIMCH1, ACD, PHKG1, PRKCA, CEP78, MUC13, SRSF3, SLITRK1, SERTM1, XIRP2, LRRC39, KEAP1, ST8SIA6, FGFR2, ENSG00000288698, SV2B, PPM1L, TM6SF1, TOX3, POLR3K, SEC14L5, ATP8A2, LRRC7, EGFLAM,
SH3BGRL, ARL3, ABCC9, PARN, RPL7L1, ENSG00000256646, ADAMTSL1, LOXL4, SEPTIN7, ACKR3, PPEF2, SLC35D2-HSD17B3, YIPF6, VTI1A, TAF2, SYTL2, CEMIP, ADGRF5, ENSG00000267261, TBC1D9, SENP7, ATP5MF-PTCD1, CHDH, CD200, SERPINA3,
SAMD1, RAD23A, MOXD1, NCKAP1L, ACVRL1, CCSER2, ADI1, SHQ1, SLC7A2, ADAMTS8, PI16, ATG3, ATP11C, ACSL6, ENSG00000290180, ADPRHL1, WDR17, MAEA, SLC25A26, RNF227, SPARCL1, RIC8B, ENSG00000258461, USP6NL, DMAP1,
DPP10, PAQR6, GPC1, HLA-DMB, ACTL10, PCID2, LRRC4, ABCF2-H2BK1, NOL4, RBM14-RBM4, ACAN, ENSG00000285816, RPS20, SCFD2, KLK10, LDB3, MMP3, AASS, KCNJ9, MAN1B1, AATF, KNDC1, PTPRO, ZNF354A, METRNL,
ENSG00000258728, ENSG00000261915, SPATA6, PGAM4, ANGPTL2, OSBPL2, DCUN1D5, ENSG00000285330, ICE2, RNF150, FSTL4, SS18L1, BCL6, BRD7, SLAIN1, HPS5, KIAA1755, SARDH, NEFM, OSTC, TIAM2, APBB3, RPS6KA6, VTI1B, TTBK1,
UCP2, ENSG00000260537, ARHGAP8, H3C11, VXN, NRG3, CDC14A, NBPF1, TCERG1L, DPYD, ACO1, TUBD1, ZBTB42, METTL3, MAB21L1, ANKAR, ORC5, ZFYVE16, CABLES2, GYG2, TENM1, IGSF8, CACYBP, MAGEH1, SDC2,
INTS15, ENSG00000260371, KCTD8, SERPINF1, CEP41, LAMB3, MAOA, ENSG00000256861, ENSG00000272822, ZNF510, SLC13A3, SLC23A2, PCDHGA6, ENSG00000258539, DLK2, NRCAM, MB21D2, MYO15B, EDARADD, AMACR, CMTR1, ALDH1L2, SPRED3, SLC7A8, PCDHGA1,
OPHN1, CHGB, ANXA3, SETD6, ENSG00000258465, NUDT16, MED30, SSTR4, RGS7BP, FIBP, RHOQ, ACAD10, THAP10, CAMK2A, MARF1, NICN1, PCDHGB7, BARX2, LDB2, RAB13, TRIM66, HAND2, ARHGEF16, SH2D3C, ARHGEF10L,
RMND1, MARCHF5, AHI1, AFF2, SMIM10L2B, FGB, ENSG00000266086, PLCB4, C1QB, CA11, SAAL1, WDR19, BCAN, BMPER, BRINP2, HERC3, SPATA6L, REG3G, ENSG00000255872, COL9A3, ATRNL1, GLP2R, TMT1A, LRRTM4, CWF19L2,
ANAPC16, DCTN1, PPAN, LRRC4C, VASN, LRRC3, MYOZ2, KRT5, ENSG00000288725, LNX1, ENSG00000267120, TBC1D1, NHSL2, RAB4B-EGLN2, SMIM43, PLEKHG1, ADHFE1, CDH7, PCDHA7, TSPAN11, ENSG00000269547, RSRC2, CCDC22, FYB1, AKAP5,
CEP164, FAIM, ZNF385D, MAFB, CCDC66, C2CD4A, PRKCB, ALS2, SLC14A2, FAM89A, MSRB2, ENSG00000264058, USP40, MGAT4C, ZBTB46, ZDHHC1, ENPP1, NALF1, TCEAL4, PDGFRA, LRRC17, TMCC3, KTN1, VPS36, ESRRG,
GMEB1, FNDC9, HACE1, ZNF492, ATP6AP2, ACTC1, TM4SF18, SGSM1, KCTD15, CST6, GRM2, PHF24, HOXA11, PGP, CDH2, SLC16A8, SAP30L, ANKRD34A, SH3GL3, OTUD7A, DHRSX, AGT, SLC38A4, OPCML, CBLB,
FZD9, DRP2, SRSF4, TUBE1, GUCY1A2, FIGNL2, FLT1, PDE2A, ARVCF, STXBP5L, KLHDC2, NELL2, TRIP11, CACNG4, USP44, ING1, KRTCAP2, CDK14, ZNF133, TMEM132B, ART4, DZIP1, ADGRA3, DNALI1, SLC30A5,
RPUSD4, FBXO11, GNAQ, REG3A, DCTN2, SERPING1, RBM6, SYCP2, ENSG00000288683, GPN1, RBCK1, ZNF880, PRMT7, EID3, SLC30A8, ADAMTS5, ROBO1, ADRA1B, LRP1B, PRRT2, DEMA1, FAM50B, NME7, MAB21L3, RFT1,
GPATCH11, F13A1, CADM4, DIABLO, BABAM2, EZH1, NPHP3-ACAD11, ALDH2, HMBOX1, KAT14, DBP, PPP3CB, PET117, TMEM266, GAD2, ZNF10, DENR, PCDHGA5, GSTA1, ASTN1, PARP12, DNAH11, ATOX1, ITGA11, PRMT8,
GPN3, CCDC51, CCS, ARHGAP31, CARMIL3, LGALS8, NFIA, ARMCX2, KCNRG, PRPF6, CCDC15, COL1A2, FDX1, ZCRB1, ZFTA, ALOXE3, PLXNC1, PPP1R16B, POPDC3, PCDHGA9, MAPK14, ENSG00000250349, PNMA2, MDH2, MSTO1,
ENSG00000271741, GPR26, AAR2, STK10, RHOBTB1, SLC24A3, ATXN7, ARHGAP20, FEN1, MICU3, ITIH2, HERC6, SMIM1, DCX, LPAR4, ENSG00000288894, CRYL1, ENSG00000289694, METTL25, RND1, XKR7, GPHRA, CUL4A, SORBS2, BMS1,
TOMM40L, COLGALT2, TMEM132D, MCM10, CERS4, ZFPM1, NR3C2, LY6K, OBI1, GALNT4, TMEM107, CHKA, LYRM4, BGN, MTM1, CLGN, PRIM2, ADCYAP1R1, CELA2A, FAM229B, ENSG00000276087, SLC5A11, LDAH, POC1B, CDKN3,
SH3BP4, NALCN, ANKS1B, TRAPPC6A, DAP3, F8A1, LRSAM1, MFNG, RAB19, THBS2, CEP15, EBI3, SLC32A1, ZNF667, C19orf12, ARMC9, GDAP1, PCDHGA7, SMN2, ZNF732, TGIF2-RAB5IF, RAB9A, RAB5A, DUS4L-BCAP29, GPC5,
METTL2B, ENSG00000286165, RBMXL1, AKAP8L, SHROOM4, OGN, ROBO2, STK39, SIX5, CAMKV, SCN2B, ING2, PCYOX1L, ST8SIA3, ENSG00000289027, FGFR3, ZNF784, PARG, KCNIP4, KCNQ5, ELMOD1, DYNC1LI2, MCMDC2, SLC35G2, NME3,
FBXW4, UQCRB, TRIQK, H2AC25, ENSG00000269307, DCP1B, GALNT15, PRADC1, TIAL1, ZDHHC6, WNK3, TRIM59-IFT80, VPS33B, TDRD1, LONRF1, PCDH8, GLCE, SIDT1, ZNF182, FAM47E-STBD1, DISC1, ST13, MAN1C1, CRYM, LUC7L3,
GABRB2, MAK16, SHPK, CCDC137, GRM4, TMEM222, FRMPD3, CRB1, COL5A2, BRINP1, NRAP, RPL34, TRIM67, KLHL41, PLEKHH1, SENP8, EPHB1, CSAD, PACRG, ZNF280D, ZFP1, BIVM, SULF1, AMIGO2, CDKN1C,
GID4, TRABD2A, PXMP4, ENSG00000273049, H4C12, TCAF2, GPR75, TTYH1, PROSER3, PITRM1, INMT-MINDY4, ATP5MJ, TRPC5, LRP2, NUP210L, SOD2, LHX4, UGGT2, ZKSCAN2, ENSG00000261832, NDUFB3, RBP4, CD53, SAMD10, CSNK2B,
ELMO1, ENPP4, ROBO4, WDR76, UNC79, ANKRD13D, AC005726.1, WDR3, EIF6, CBARP, DCLK1, TRUB1, GRIN2A, CDON, SPPL2A, SIAH3, FRRS1, PDSS2, SYN1, UNC5A, ENSG00000258653, SLC15A2, APLNR, ADGRB1, NLGN4X,
LANCL3, SULT2B1, SLC9A2, STXBP6, SHPRH, SFRP2, CLVS2, DRD1, ADCY2, FER1L6, GOLGA7, SIN3B, EFNB3, IL10RB, LZTS3, ACSS1, ZNF502, PPP4R4, ENSG00000266076, MAGIX, IL17RE, STXBP4, OSBPL1A, ZC3H11B, TXNDC9,
BAIAP2, STAB1, PNPT1, HADH, DUSP6, TFB1M, GLRA2, INO80B-WBP1, CNTNAP4, IGSF11, PCDHA4, ENSG00000282278, FOXG1, PLXNA4, GBP6, SNX10, ARAP2, ARMC12, AHCYL2, ENSG00000285982, LMAN1, GSTM3, RAN, GLRX3, RHPN1,
ENSG00000261147, CBLN1, TENM3, DCTD, ZBED8L, GPR21, EGR4, SEPSECS, DNAH14, DSCAML1, RPS15A, DNM1, SLC16A14, RASGRF2, PADI2, ERMARD, FMO2, HTD2, LRRC32, PPP1R21, SPRY3, CENPP, ACOT13, MAP4K4, ENSG00000283809,
GNG7, LOX, IL1RAPL1, STMN2, CMKLR1, PCDHGA3, XKR4, SERPINB1, CAMK2N1, ZGPAT, NPPB, NTMT1, BNC1, ADARB2, ZNF528, CAPN3, NSUN3, GPR137C, EPHA3, FRRS1L, PREX1, DMRT1, ZDBF2, RWDD2A, POLG2,
SPIN1, FAABTP, SPART, ENSG00000284820, TMEM18, ST7L, MPP7, PAK3, KLHL13, JAZF1, PNPLA5, GRAMD2B, PWWP3B, F2RL2, POC1B-GALNT4, CBX1, MPND, GNPAT, EPB41L4A, PPIP5K2, MIA-RAB4B, CADM2, MRPL40, RFPL2, CADPS,
OGDHL, ZSCAN21, TAF1B, PRDM5, XRRA1, PALM3, BCL2L2, KCNH1, IQCK, SPTB, BPHL, SLC38A3, TAGLN3, CTSH, CSRP2, CLIP3, ADAMTS6, SLC4A10, DDN, SMYD1, RP9, PDE1C, MAP2K6, ENSG00000284773, GGT7,
FSCN2, SULF2, FRMD3, NOTCH2NLC, TBC1D30, RAB9B, TSFM, CEP152, PCDH11X, SPTY2D1, CNTN3, PON1, TOMM40, MAD1L1, RANBP9, DTWD1, UQCRC2, ASTE1, CD36, CADPS2, CAB39, THSD8, TACR1, CELA3B, MT3

microRNA: hsa-let-7b-5p
